Organism: Homo sapiens
Source: Enrichr library GWAS Catalog 2025
Set type: genes mapped to variants associated with a trait
Resource: https://www.ebi.ac.uk/gwas

Genes (17):
ABCA1, AFAP1, ARHGEF12, BICC1, CAV2, ETS1, FOXC1, GAS7, GMDS, LMO7, LMX1B, PDE7B, POU6F2, SH2B3, SIX1, TMCO1, TXNRD2

Set: GLAUCOMA (MULTI-TRAIT ANALYSIS)
